Organism: Sus scrofa
Source: Gene Ontology annotations
Aspect: cellular component
Evidence codes: IBA biological aspect of ancestor; IEA electronic annotation

Genes annotated directly (1):
- FGA: part of, IEA; IBA

Genes annotated directly: part of, IEA (4):
FGB, FGG, FN1, THBS1

GO term: fibrinogen complex
A highly soluble, elongated protein complex found in blood plasma and involved in clot formation. It is converted into fibrin monomer by the action of thrombin. In the mouse, fibrinogen is a hexamer, 46 nm long and 9 nm maximal diameter, containing two sets of nonidentical chains (alpha, beta, and gamma) linked together by disulfide bonds.
Identifier: GO:0005577
Synonyms: fibrinogen
Parent terms: is a extracellular protein-containing complex
